Organism: Mus musculus
Source: miEAA, miRWalk GO mature

microRNAs (28):
mmu-let-7b-5p mmu-miR-106a-5p mmu-miR-106b-5p mmu-miR-124-3p mmu-miR-126a-3p mmu-miR-132-3p mmu-miR-134-5p mmu-miR-149-5p mmu-miR-15a-5p mmu-miR-17-5p mmu-miR-181a-5p mmu-miR-190a-5p mmu-miR-200a-3p mmu-miR-200b-3p mmu-miR-200c-3p mmu-miR-20a-5p mmu-miR-26a-5p mmu-miR-27a-3p mmu-miR-297a-5p mmu-miR-298-5p mmu-miR-340-5p mmu-miR-34b-5p mmu-miR-375-3p mmu-miR-429-3p mmu-miR-503-5p
mmu-miR-7b-5p mmu-miR-9-5p mmu-miR-93-5p

microRNA set: GO0030522 intracellular receptor mediated signaling pathway
